# thioredoxin-dependent peroxiredoxin activity

Organism: Candidozyma auris
Source: Gene Ontology annotations
Aspect: molecular function
Evidence codes: IEA electronic annotation

Catalysis of the reaction: [thioredoxin]-dithiol + a hydroperoxide = [thioredoxin]-disulfide + an alcohol + H2O.

Genes annotated directly (2):
- B9J08_000645: enables, IEA
- B9J08_004003: enables, IEA

Further genes annotated to more specific terms (3):
- B9J08_002143
- B9J08_003442
- B9J08_004518

Identifier: GO:0140824
Parent terms: is a peroxiredoxin activity
Child terms with annotated genes: thioredoxin peroxidase activity (3)
